GO term: pituitary adenylate cyclase activating polypeptide activity
Species: Canis lupus familiaris
Database: Gene Ontology annotations
Description: The action characteristic of pituitary adenylate cyclase activating polypeptide, a peptide produced in the hypothalamus that binds to receptors to exert pleiotropic effects including control of neurotransmitter release, vasodilation, bronchodilation, activation of intestinal motility, increase in insulin and histamine secretion, immune modulation, and stimulation of cell proliferation and differentiation.
Identifier: GO:0016521
Synonyms: pituitary adenylyl cyclase activating polypeptide activity
Parent terms: is a hormone activity
Aspect: molecular function
Evidence codes: IEA electronic annotation

Genes annotated directly (1):
- ADCYAP1 (adenylate cyclase activating polypeptide 1): enables, IEA
